# PMC3091714-1471-2164-11-565-S2.xls-up spots-Gene Symbol

Organism: Homo sapiens
Source: Enrichr library Rummagene signatures
Set type: gene sets mined from supplementary tables of open-access papers
Resource: https://rummagene.com/

Labelled up (155):
ABHD10, ACTA2, ACTB, ACTG1, ACTG2, ACTR1A, ACTR2, ADH5, AHCY, AHSA1, ALPG, ALPI, ALPL, ALPP, ANXA2, ANXA2P2, APOD, ATP5F1B, BPTF, BZW2, C1QBP, CANX, CCT2, CCT8, CDC6,
CKB, CLIC1, CS, DAB2, DSG1, DSP, EEF1A2, EEF1G, EEF2, EIF3E, EMD, ENO1, EPPK1, ERLIN2, G3BP2, GAPDH, GAPDHS, GDI2, GOLGA4, H1-2, H2AZ2, H4C1, H4C11, H4C12, H4C13,
H4C14, H4C15, H4C16, H4C2, H4C3, H4C4, H4C5, H4C6, H4C8, H4C9, HNRNPA2B1, HNRNPC, HNRNPCL1, HNRNPCL2, HNRNPCL4, HNRNPK, HRNR, HSP90AA1, HSP90AA4P, HSP90AB1, HSP90AB3P, HSPA1A, HSPA9, HSPD1, IMMT,
JUP, KPNA1, KPNB1, LGALS7, LGALS7B, LRRC15, MAGEA1, MAGEA10, MAGEA11, MAGEA12, MAGEA2, MAGEA2B, MAGEA3, MAGEA4, MAGEA6, MAGEA8, MAGEA9, MAGEA9B, NAPA, NELFCD, NT5DC1, NUDC, PACSIN2, PAWR, PGAM1,
PGAM4, PGAM5, PHGDH, PKLR, PKM, PLG, PLOD3, PLS3, PMPCB, PPP1R1A, PPP2R1A, PRDX2, PSAT1, PSMB5, PSMC2, PSMC4, PSMC5, PSMD8, PUF60, PYGB, RAB12, RAB15, RAB1A, RAB33B, RAB35,
RAB37, RAB43, S100A7, S100A7A, S100A7P3, SERPINB1, SERPINB6, SFN, SRM, SRSF7, SSB, STOML2, TAGLN2, TFRC, TRAP1, TSFM, TSG101, TUBA1C, TUBA8, TUFM, UBC, VAPA, VAPB, VCP, VDAC1,
VDAC3, VIM, WARS1, XRCC5, YARS1

Study: PMC3091714
